ZNF514 (zinc finger protein 514)
Homo sapiens, ChEA3 tissue library, cervix

Content: genes co-expressed with the factor in samples of this tissue

Co-expressed genes (300):
ARHGAP44, AC002310.17, PRR15L, GNG3, RP11-325O24.5, DCLRE1C, GLRA1, TRIM67, SHROOM1, SHANK1, CTD-2062F14.2, RPSAP6, PDILT, AC091493.1, RPS2P45, ZNF483, MYADML, BCLAF1P2, DNAJB5P1, RP11-638L3.4, HABP2, ZNF683, ZNF385D, HMGB3P24, RP11-788M5.3,
CT45A9, RNF5P1, OR2A2, KRT18P36, CDKL1, CT45A8, FOXJ1, ATP5MC2P4, HMGN1P16, SERAC1, RP1-203P18.1, ZNF66, CBX3P9, GAPDHP68, IRX2, ADRB1, RP11-350G24.2, GRIA4, OPRK1, GNRHR2P1, ZNF284, RP11-820K3.2, IL1RAPL1, LRRC4C, RP11-1021N1.1,
TBR1, CPEB1, UBTFL11, GLDN, RPS3AP46, CELF5, HTATSF1P1, FBXL17, AC005086.2, AC083899.1, EMCN, SPATA4, RP11-475E11.9, ICA1L, MYO3B, CTD-2521M24.13, ZNF792, F8A2, PPIL6, ADAMTS18, MTX1LP, CALHM1, KLK2, AC008686.1, SIX3,
LLNLF-187D8.1, SLC26A4, RP5-928E24.4, GNPTAB, USP27X, PAK5, GPM6B, CD3G, ITGAD, SLC25A48, TCEANC, GCM1, ENPP1, RND2, CTD-2165H16.3, USF1, AMER3, MIGA1, TTLL5, SYCE1L, ZNF333, CACNA1E, PPARA, ELAVL3, ZNF286B,
ASPRV1, FAM234B, RP11-362F19.2, RPL7AP66, PAX5, SYCP3, ABC7-42418200C9.1, DOK2, LMO3, ADAM5, PPIAL4G, NOVA1, LRRC37A, GDF5, ANKRD13D, RP11-717K11.2, NIFKP4, AC074141.3, LRRC19, MIR9-1HG, AC000367.1, HNF1B, TPI1P1, GPR35, MS4A10,
RP11-266L9.1, KCNMB4, ABC13-48559800H2.1, KLHDC1, SFI1, KCNT1, FAM76A, MS4A4E, RP11-29H23.5, CTD-3105H18.18, PSG2, CTC1, ZSWIM1, KLK7, FAM110D, HMGN1P14, POU2F3, NKX3-1, FAM27E3, PDE11A, IPO8P1, RIPPLY3, KB-1980E6.2, ITPRIPL1, NUDT4B,
NUDT4P2, SRGAP2B, STK31, RP1-34L19.1, KLHL30, AFMID, LYPD4, CACNA1A, GPLD1, RP11-483G21.3, TSPOAP1, FOXB1, FKBP9P1, DCAKD, CDH7, BTBD7P1, BAG4, SNAPC3, RP11-345J4.3, FAM149A, MED15P9, RP4-569D19.5, CACNA1D, PCNX2, ZC2HC1C,
DPP6, MEMO1, RP11-24B13.2, FAM124A, CFAP157, RHD, ARIH1, MUC17, ZBTB20, ADCY9, RP11-288C17.1, KBTBD7, RP11-154D6.2, MOGAT3, NOVA2, PIGX, RAB12, RAD54L2, CNGB1, SH3GL3, TLK1, ANKS4B, RND1, SCUBE1, GBP1P1,
BROX, DAPL1, RIMKLBP1, PMF1-BGLAP, ZNF578, CCNDBP1, DOK7, CEBPZOS, METTL16, CCL26, DHRS1, TMEM41A, SLC60A2P1, ZNF75A, AC013470.6, RP5-994D16.11, AC004386.4, CD180, ADNP, RP11-628J14.1, SLC22A2, CDH4, EMX2, SPMIP5, SAMD12,
VAMP2, RBM20, MAST3, LINC02898, DPF3, KLHL34, POPDC2, SCRG1, CT55, MIXL1, ZNF570, ASGR1, HNF4A, CNDP1, U2AF1L4, FOXP2, MSX1, TRIM72, ANK3, SARDH, SLC36A3, CNR2, DNAH2, GON4L, FGF8,
RP11-349N19.2, RP11-484L7.1, MDGA2, PPM1N, FILIP1, NEUROD1, DAW1, MOV10L1, SLITRK1, C9orf78, GDPGP1, ALG14, ATP8A2, TIPE1, SLC15A1, ZNF610, CCNC, CELF4, SLC4A1, ERBB3, RP11-451G4.2, CDC42SE1, NTNG2, PLAG1, HRNR,
ZSCAN4, AC006509.7, SUZ12P1, RAB2B, SLITRK4, MASP2, SLC35G5, PLCE1, TFAP4, LIN52, TLCD2, KXD1, ELOVL6, GPATCH2, SLC25A42, RBM43, HSD17B7P2, SUMO4, SHOX, SULT1A1, IFT81, FAM178B, SLC48A1, IBA57, EFR3B
